Gene list: Sinusitis
Species: Homo sapiens
Database: Harmonizome dataset DISEASES Text-mining Gene-Disease Association Evidence Scores 2025
Description: A paranasal sinus disease involving inflammation of the paranasal sinuses resulting from bacterial, fungal, viral infection, allergic or autoimmune issues. Symptoms can include fever, weakness, fatigue, cough and congestion. There may also be mucus drainage in the back of the throat, called postnasal drip. (Human Disease Ontology, DOID_0050127)
Set type: disease
Association: gene-disease associations from automated text-mining of biomedical literature
Measurement: association by text-mining

Genes (601):
PRTN3, IL5, CRP, DNAH5, IL13, IL4, CD4, MPO, DNAH11, DNAI1, RSPH4A, IL6, TNF, CCDC40, RSPH9, CCDC39, IFNG, CFTR, IL1B, RNASE3, DNAI2, DNAAF1, CXCL8, CD8A, TSLP,
DNAAF3, DNAAF2, IL17A, IL10, CCL11, CCNO, ALB, IL33, HYDIN, RSPH1, IL5RA, ATP12A, CD19, MUC5AC, ATP4A, POSTN, DRC1, SPEF2, DNAH1, CSF2, DNAAF5, IL1A, LTF, DNAAF4, DNALI1,
DNAH9, DRC2, CSF3, IL4R, CCL26, SERPINE2, ACE, GPT, IL2, DRC4, TLR4, CFAP221, INS, TLR2, MUC5B, NME8, BPIFA1, TGFB1, BTK, ACE2, LTC4S, MCIDAS, DOCK8, ELANE, ZMYND10,
DHRS2, CCL5, RNASE2, NCAM1, TAS2R38, IL3, IL9, ICAM1, ERV3-1, SPAG1, ERVFRD-1, CD27, EPX, ERVW-1, TAC1, IFNA1, PTGS1, F2, FOXJ1, FCGR3A, CCL17, IL22, CYSLTR1, FCGR3B, CCL24,
PTGDR2, IFNB1, SIGLEC8, NFKB1, CFAP298, CAMP, C3, RPGR, TNFRSF13B, F3, OFD1, RSPH3, STAT3, FOXP3, CD40LG, CFAP43, CCL2, CYP3A4, CCR3, MYD88, KNG1, SPAG6, POMC, TNFSF13B, SERPINA1,
CXCL10, IL25, GAPDH, IFNA2, PTPRC, FIP1L1, MMP9, CLEC7A, PXDNL, PXDN, TLR9, PTGS2, CLC, CYSLTR2, PIGR, CD5, FN1, PLG, CD38, VCAM1, CR2, LRRC56, CD68, IL18, SFTPA2,
TLR3, TMPRSS2, STAT6, NFKBIA, MUC7, CD86, PRG2, CXCL1, LRBA, DEFB4A, AKT1, DNAJB13, ACTB, CD34, STAT1, CD40, CD1C, JUN, SFTPA1, PTAFR, GATA3, FCER2, OMP, IL7, CD1D,
TNFRSF13C, CD1A, CD80, CD1E, GPT2, DRC5, DNASE1, CCL3, CD79A, CDHR3, DPCD, CKB, TYK2, CD1B, CFAP300, IFNA17, CKM, CD2, CKMT2, PIK3CD, CKMT1B, IRAK4, IL17F, ASPG, IFNA6,
IFNA5, CPN1, SPAG17, MUC2, IFNA16, IFNA14, IFNA10, IFNA7, IFNA4, IFNA8, IFNA21, IFNA13, CTLA4, EGF, SDC1, IL13RA1, NOS2, CCL13, IFT88, MTOR, STK36, TJP1, TLR7, ICOS, PPIG,
HRH1, CYP51A1, GATA2, JAK1, MBL2, MME, SELL, CYP2C19, CFAP74, CFAP54, PRL, SELE, ALOX5, CARD9, NOD2, OCLN, CD28, TNFRSF8, JAK3, RAG1, IL17RA, CTRB1, TP53, C4A, IL31,
CTRB2, IL15, CCL20, ITGAM, BCL2, IGF1, PIK3CG, IL7R, DRC7, ALK, CD52, GAS2L2, ITGAX, IL33R, PLAT, TRPV1, HLA-DRB1, TRPA1, CFAP53, CHIA, SCGB1A1, MUC1, PIK3CB, DRC3, BCL6,
DNAH12, PIK3CA, CCL4, JAK2, DNAH7, SYK, CMA1, MYOM2, SERPING1, SPAG16, CD22, PRF1, HSPA5, INVS, GPX6, MUC4, GPX7, CFAP44, KIT, LTA, GPX5, CD248, SPINK5, GPX8, SYP,
IKBKG, ADRB2, SERPINC1, CD7, IGLL1, CBY1, CASP3, GPX2, PKD1L1, GPX3, CYP2C9, AOAH, CASP1, OSM, GMNC, AK7, AVP, TTC29, DEFB1, CTSG, ELN, SFTPD, CXCL9, CLCA1, NR3C1,
B2M, DNAH6, CCR7, TRPM8, CALML5, LOC102723407, CALM3, TAS2R20, ATP7A, CLDN1, PIK3R1, ITGB2, CCL22, CCL18, CXCL5, HP, KIF3A, PDGFRA, CALML6, CALML4, TLR5, CALML3, BPIFB2, TBX21, BLNK,
CCR6, PAX5, C1D, NLRP3, SPN, GZMB, NGF, IFT46, DNAH2, IL12RB1, DNAH8, DAW1, IFT20, TNFSF11, DNAH14, TG, WAS, CDH1, CCRL2, IL1RN, IL11, CCR5, TAS2R19, PLCG2, IRF3,
NELFCD, C4B, RAG2, TIMP1, HMOX1, FGF7, SPP1, IFT80, VTN, CD209, SH2D1A, MAPK3, DPP4, TLR1, LEP, VIP, FLG, HSPD1, DYNLT1, SFTPC, EGFR, CHIT1, NME7, PIK3C2A, ZNF341,
CCL7, PGM3, CLDN7, CXCR5, IL2RA, NOD1, FLG2, CXCL11, SRC, CLEC6A, CFAP69, ACR, PIH1D1, AIRE, ADA, ZIC3, BPI, TIA1, MAOA, FCGR2A, PTGDS, MAGT1, ALOX15, ADCYAP1, FGF8,
CST2, REN, MAOB, CEP290, DEFB103A, TBL1X, CXCR4, CXCR2, CXCL13, BCR, DEFB4B, DNAH10, FGF9, CCL23, SAA2, POLR2B, MNS1, HTRA1, ARL13B, IFIH1, CXCL2, CLPP, NODAL, CPA3, MUC19,
FGF10, LY96, VWF, CTNNB1, TGM2, NPPB, ALOX5AP, MOG, IL17RB, SERPINE1, DNAH17, TMEM11, FOS, JHY, CEP164, B3GAT1, TNFSF4, FGF22, STAT5B, ENO2, CD79B, TLR8, CRLF2, DNTT, FGF18,
TOR1A, IL16, FGF16, FGF6, HIF1A, TRIM21, FGF20, SAA1, PPARG, FGF3, MTHFR, FGF17, CYP2D6, CD207, FGF5, AICDA, NME5, C5AR1, DYNC2LI1, IL1R1, CD69, CCND1, FGF4, RSPH6A, LEFTY2,
HLA-B, IL2RG, KIF3B, CYBB, CTSC, FURIN, PDE4A, SELP, DAND5, CYP1A2, GUSB, CXCR3, IFT43, BORA, JCHAIN, ANO1, MMP2, IRF4, MAF, ITK, IL3RA, DYNC1LI1, MMP3, EPO, FUT4,
HTR1B, OGA, PRKACB, CTRC, PRKACG, ADA2, CFAP57, CAPN14, ANPEP, LIPN, FCGR2B, THBD, SLPI, IRAK1, KRT7, PRKACA, CXCL12, AGT, CPA4, ANXA5, CHD7, CALCB, TNFRSF1A, MED28, STAT5A,
PDCL, RFX2, CD55, TRPM5, CLEC4E, NCF1, CFP, CD274, RFX3, NOS1, PKD2, PIGW, SLC26A4, TPO, PTH, KRT5, DHODH, FAS, MB, HLA-A, SFRP5, MYC, MRC1, CARD11, CEACAM5,
CD44, OXGR1, LOX, IFT27, CTSB, IFNAR1, ATM, S100A7, TLR6, TNFRSF10A, DYNC2H1, SPINK1, TGFB2, IL17RC, SLC26A9, NFE2L2, MDFIC, TBX1, TGFA, NOS3, CD59, C1S, PPP1CA, SCNN1B, TJP2,
FCN1
